# nucleotide-excision repair complex

Organism: Arabidopsis thaliana
Source: Gene Ontology annotations
Aspect: cellular component
Evidence codes: IBA biological aspect of ancestor

Any complex formed of proteins that act in nucleotide-excision repair.

Genes annotated directly (2):
- AT1G19750 (Transducin/WD40 repeat-like superfamily protein): part of, IBA
- ATCSA-1 (Transducin/WD40 repeat-like superfamily protein): part of, IBA

Further genes annotated to more specific terms (5):
UVH1, XPB1, UVH3, XPB2, ERCC1

Identifier: GO:0000109
Parent terms: is a nuclear protein-containing complex
Child terms with annotated genes: nucleotide-excision repair factor 1 complex (2); nucleotide-excision repair factor 3 complex (3); ERCC4-ERCC1 complex (1)
